Organism: Homo sapiens
Source: miEAA, NPInter mature

microRNAs (37):
- hsa-miR-100-3p
- hsa-miR-1207-3p
- hsa-miR-1264
- hsa-miR-1323
- hsa-miR-143-3p
- hsa-miR-16-1-3p
- hsa-miR-1909-3p
- hsa-miR-194-5p
- hsa-miR-195-3p
- hsa-miR-214-3p
- hsa-miR-224-3p
- hsa-miR-224-5p
- hsa-miR-3065-3p
- hsa-miR-3120-3p
- hsa-miR-3134
- hsa-miR-3153
- hsa-miR-3185
- hsa-miR-3190-5p
- hsa-miR-331-3p
- hsa-miR-4270
- hsa-miR-4275
- hsa-miR-4291
- hsa-miR-4770
- hsa-miR-488-3p
- hsa-miR-495-3p
- hsa-miR-548o-3p
- hsa-miR-548p
- hsa-miR-5688
- hsa-miR-582-3p
- hsa-miR-6088
- hsa-miR-616-3p
- hsa-miR-6835-3p
- hsa-miR-7-1-3p
- hsa-miR-7-2-3p
- hsa-miR-761
- hsa-miR-802
- hsa-miR-922

microRNA set: RBX1
